# H3K36me3_CD4+ CD25- IL17+ PMA-Ionomcyin stimulated Th17 Primary Cells

Organism: Homo sapiens
Source: Harmonizome dataset Roadmap Epigenomics Histone Modification Site Profiles
Set type: histone modification site profile
Association: gene-histone modification site profile associations by modification of histone near gene in cell or tissue
Measurement: histone DNA-binding by ChIP-seq

Genes (88):
ADCY7 ARG1 C6orf62 CCL20 CLDN15 CLEC4A CRIPAK DDX56 DROSHA EBLN2 ETF1 GDI2 HAX1 ITPRIP JAML LOC100128573 LOC100130357 MGC16142 MIR101-1 MIR142 MIR26B MIR3194 MIR320D1 MIR324 MIR3662
MIR3671 MIR4295 MIR4518 MIR4637 MIR4644 MIR4688 MIR4691 MIR4721 MIR4745 MIR922 MIRLET7F1 MRS2P2 MSMP PTPRA ROCK1P1 SCARNA9 SLC13A3 SNORA1 SNORA10 SNORA15 SNORA27 SNORA37 SNORA4 SNORA41 SNORA55
SNORA56 SNORA5B SNORA62 SNORA63 SNORA70 SNORA72 SNORA8 SNORD10 SNORD102 SNORD108 SNORD117 SNORD11B SNORD138 SNORD15B SNORD18B SNORD18C SNORD22 SNORD29 SNORD30 SNORD31 SNORD32A SNORD42A SNORD51 SNORD56 SNORD57
SNORD63 SNORD65 SNORD73A SNORD81 SNORD83A SNORD87 SNORD90 SNORD99 TAS2R4 TNRC6C TYRO3P UBE2G2 ZNF567
